Organism: Homo sapiens
Source: Human Phenotype Ontology gene annotations

Genes with this phenotype in their diseases (1):
- MAP1B (microtubule associated protein 1B): periventricular nodular heterotopia 9 (OMIM:618918, 1/1)

Phenotype: Squared superior portion of helix
Flattening instead of curving or rounded superior helix, allowing the superior helix to run more horizontally than usual.
Identifier: HP:0030026
Parent terms: is a Abnormal helix morphology
